respiratory burst involved in defense response (GO:0002679)
Homo sapiens, miEAA, GO Annotations indirect mature

microRNAs (67):
hsa-miR-101-3p, hsa-miR-10a-5p, hsa-miR-10b-5p, hsa-miR-125a-5p, hsa-miR-125b-5p, hsa-miR-126-3p, hsa-miR-127-3p, hsa-miR-1277-5p, hsa-miR-142-3p, hsa-miR-148b-3p, hsa-miR-190a-3p, hsa-miR-196b-5p, hsa-miR-199a-5p, hsa-miR-25-3p, hsa-miR-25-5p, hsa-miR-26a-5p, hsa-miR-26b-5p, hsa-miR-27a-3p, hsa-miR-29b-3p, hsa-miR-30a-5p, hsa-miR-3163, hsa-miR-32-5p, hsa-miR-329-3p, hsa-miR-34a-5p, hsa-miR-362-3p,
hsa-miR-3622a-3p, hsa-miR-3622b-3p, hsa-miR-363-3p, hsa-miR-367-3p, hsa-miR-3689a-5p, hsa-miR-3689b-5p, hsa-miR-3689e, hsa-miR-3689f, hsa-miR-3941, hsa-miR-410-3p, hsa-miR-4433a-3p, hsa-miR-4679, hsa-miR-4690-3p, hsa-miR-4768-3p, hsa-miR-4786-5p, hsa-miR-4789-3p, hsa-miR-4789-5p, hsa-miR-500a-3p, hsa-miR-5011-5p, hsa-miR-511-3p, hsa-miR-544b, hsa-miR-548a-3p, hsa-miR-548ar-3p, hsa-miR-548az-3p, hsa-miR-548e-3p,
hsa-miR-548f-3p, hsa-miR-548g-3p, hsa-miR-5580-3p, hsa-miR-5582-3p, hsa-miR-5685, hsa-miR-582-5p, hsa-miR-603, hsa-miR-655-5p, hsa-miR-658, hsa-miR-663a, hsa-miR-6765-3p, hsa-miR-6807-5p, hsa-miR-7-5p, hsa-miR-7162-3p, hsa-miR-8485, hsa-miR-92a-3p, hsa-miR-92b-3p
